PMC4231109-pone.0113105.s001.xls-UP And DOWNREGULATED GENES-SK-N-DZ DOWNREGULATED
Homo sapiens, Enrichr library Rummagene signatures

Study: PMC4231109
Set type: gene sets mined from supplementary tables of open-access papers
Resource: https://rummagene.com/

Labelled up (898):
NPL, ABLIM2, PRR5, ATP1B2, TMEM45A, CCDC88B, IZUMO4, SEZ6, TLX3, DSE, MXD3, FECH, MPP1, TOM1L2, ZBTB42, MOSPD3, EPHX1, BAMBI, GPRIN1, AK7, FGFRL1, ULK2, NPY, ADA, CUX2,
PAX9, H2BC18, RAB20, EML3, BFSP1, TCF19, MMD, COPZ2, GALK1, NUP62CL, SLC22A5, CFD, BAIAP2L1, RRM2, CREB3L3, MBOAT1, MROH8, ZNF846, ADCY5, H1-5, LRRC56, PTK2B, PDK4, BLVRB, TMEM8B,
BST1, NEK7, TLE2, IFI27L1, MYL7, MYCL, KCNK3, PABIR3, ERMAP, GAS1, RXRA, ERCC2, JAKMIP3, MAPK13, SMTN, PCOLCE2, MROH1, ARHGEF28, ST3GAL3, C5, RAB3A, THAP2, ZDHHC23, AIF1L, MAN2B2,
CDKN1C, HEATR5A, STXBP6, HS1BP3, ICAM4, FOXN3, HSPA1L, STPG4, DRAXIN, JUP, STARD13, HYKK, IGFBP4, RBM24, ETNK2, METTL27, COL8A2, MIEF2, ARNT, EGFR, KLF5, PDLIM7, S100A3, GSTM2, H3C13,
RNF208, MORN1, TNFSF12-TNFSF13, APOA1, TYROBP, PAQR9, COL9A3, DEPTOR, CNTNAP5, CELSR1, CEBPA, PLIN5, FGF11, CABLES2, IGLON5, CAVIN1, PPM1M, H4C4, VMAC, AKNAD1, CHADL, SARDH, S100A10, STBD1, NOS2,
LRRN3, RAB4B, GPR155, ADAMTS2, TICAM1, SYT12, EDNRA, RHPN2P1, ARL4D, MARCHF11, RCN3, ITPR1, PTAR1, UNC5B, FDXR, FAM43B, CUL3, PCGF5, IFI27L2, H1-3, C1S, DECR2, LKAAEAR1, USP27X, CAPG,
ECE2, PAIP2B, H4C14, ST6GAL2, NRTN, H1-10, KCNS1, PCBP3, H4C12, H3C15, SLC30A3, RLN1, NOD1, ACOT4, ACADS, FNDC4, H4C6, TCFL5, ABCC8, UBE2QL1, IL27RA, CASP7, IL17RC, FGFR2, RGS14,
ABCC6, ARHGEF19, SH3BP5, HSPA2, PAPSS2, DHRS2, RSAD2, CABP1, CRTAP, MYOZ3, ITGA1, CBFA2T3, SLC27A6, EML5, KANK3, F10, DKK1, STON1-GTF2A1L, GATA2, PLPPR2, LYL1, PALM, SNPH, PNPLA2, MAMLD1,
SULT1C4, TBX20, ZDHHC1, NLRX1, NANOS3, SNX21, SAMD11, FOXN4, MAGEH1, MAFB, MARCHF2, NRM, PRKACB, CLYBL, GALNT12, DHPS, PLXNC1, PTGER1, SIAE, OGDHL, CYP7B1, SRR, RIPOR3, SIRPG, MATN3,
CHST15, NUDT18, HSD17B14, CX3CL1, KCNMA1, SMARCD3, H1-2, LLGL2, ITPRIPL2, RALGPS1, LHX9, COL9A2, HDHD3, H4C16, RMI2, KLF1, PXMP4, TENT5B, HOXD8, LRRN2, RAB27A, RNF213, CLCF1, SAMD1, COLEC12,
AOX1, TNFAIP8, MTUS1, SNAI2, CTNNBIP1, SEL1L3, APBA1, TRAM1L1, TP53, FSTL5, SYT13, YPEL3, TRIM3, SLC8A2, PLS1, ACP3, DEF6, GPSM2, KCNN4, OTUB2, OPTN, MPPED2, AKR1C1, PLEKHG4, SLC22A17,
ZMYND12, ALDH6A1, CITED4, BTBD8, GIT2, ZNF217, SYN2, FEZ1, TCERG1L, MYO1E, RSPH1, H3C2, MAN1C1, CARF, JPH3, DCXR, CHST8, BCL2, FN1, TPPP3, LRRK1, OMP, MARK4, SMC5, H2BC26,
CLIP3, TUBA1C, ALK, PTPRH, HMOX1, SLC26A1, CTSH, RASSF7, SLITRK6, CPT1A, ENHO, H1-4, PYM1, RHPN2, GREM1, H2AC8, F3, EHD2, WIPF1, GAS2L2, APOBEC3F, FAM228A, TXNIP, RLN2, N4BP2L1,
ABHD1, EHHADH, USP18, ATOH7, SLC2A10, PRIMA1, NUDT8, KCNAB1, SYCE2, CACNA1G, SLC24A1, DLL1, INAFM1, PLEKHB1, EYA4, PPARG, YPEL1, IL10RB, G0S2, PLEKHF1, LFNG, STEAP1, PPP2R2C, TMEM121, RNF182,
STARD5, NFKB2, PDLIM3, GLCE, PIEZO1, VEGFB, EPCAM, DRC12, H4C13, RAMP2, PDE6B, AKR1C4, CRYGC, KCNS3, RAB42, ATOH8, FBLN7, KREMEN1, TRAF3IP3, H4C9, RIMBP3, VIPR2, CCNG2, VSTM2L, RECK,
ULBP3, TMEM141, TAFA5, IFI27, SHD, ACSF2, JADE2, AKR1C2, TKTL1, SRPX, SLC2A12, TNFSF12, ARHGEF16, MYO1F, SPSB3, RHCE, LDHD, ADSS1, HMGCL, ADAMTSL2, CYSRT1, TRIM7, PGPEP1, CDK19, MYCLP1,
PACSIN1, MAGI3, NAGS, MICALL2, NRIP3, H1-0, PIP5KL1, RAPH1, PIM1, NCAM2, PCDH8, LRP10, PLAAT1, SMIM14, FAAH, SEMA5B, AS3MT, NDN, ARHGEF39, CAPNS2, PML, C1RL, HRC, TBXA2R, STING1,
ENG, MYRF, ABCG4, P2RY2, H2BC5, MFGE8, PSME1, TMEM86A, PLLP, TTC23, TSPAN10, GRK6, LRATD1, RIMBP3B, IRF5, ABTB1, LIFR, MITF, TTLL1, TLE3, SLC66A3, JOSD2, PPM1J, FLYWCH1, SYT1,
HOXD1, BMAL1, GLIPR2, H2AC25, SMAD7, PLAUR, RARRES2, ID2, SATB1, PLD5, IL33, SPACA3, CRYL1, USP41P, GATA4, ACVRL1, AJUBA, KCTD16, FBXO2, OCEL1, AQP1, C1QL1, MGAT5B, CCND1, FZD2,
CARHSP1, SOX12, ENO3, H4C11, H3C14, INPP5B, MAOA, APOBEC3B, ZSWIM4, ZHX2, ADORA2B, KANK4, ABCD2, SIRPA, HPCA, RYR1, WNT11, CRLF1, DIPK1A, FZD8, RRAS, TRIP10, PGAM2, SYNM, PLPPR3,
TNNI3, LBH, EMILIN3, AKR1C3, PTH1R, HAMP, FOXO1, FLT3LG, ANG, SLC29A4, THEMIS2, HESX1, CRTAC1, ALDH3A1, SLC1A7, KIF21A, SFRP1, SLC30A4, TSPAN6, MESP2, PLPP2, ID1, HLA-DMA, FCGBP, CYBRD1,
ATP8B3, CSRP1, ADAMTSL1, PNKP, RPRM, TMEM200B, CNFN, RNF215, RASIP1, NHSL3, SIRPB1, COX8C, TAC3, FOS, KLHL35, PLCB1, GM2A, PTPRU, GCOM1, HPX, SIGIRR, TLX2, DEPP1, ETFBKMT, CACNG6,
EFHD1, FBXO27, RIIAD1, POLR2M, FBXO24, POU6F1, LYRM9, CDK2, EFNA1, SELENON, SMAD9, PMM1, NYNRIN, RAI2, CFAP77, ALKAL2, H2AC7, ZMAT4, APOBEC3D, ACOT11, CHRM1, DBP, SYCE3, NELL1, DNASE2,
MYOD1, ULBP2, PTPN18, TMEM37, NTRK1, PIK3CD, WDR91, EXPH5, SYTL3, SLC8B1, RGMA, PLCD3, PCGF1, PIGV, IRAK2, CILP2, HSD17B6, STPG1, SULT1C3, SKAP2, TCF15, MTSS1, FGL1, DUSP2, KCNH6,
HOXC9, PYROXD2, HEBP1, GRTP1, DDB2, CELF2, MORC4, RETREG1, RHD, ART5, ZIC4, RIMBP3C, H2AC4, SLC44A2, ADGRB2, ITGA7, FOSL2, NCKAP5, GCHFR, ARL6IP6, SPOPL, AGRN, PCDH9, ZFYVE28, GALNT6,
MESP1, GDPD5, TMEM134, SNTA1, CD8A, PROX1, WTIP, KATNBL1, SLC16A14, ABCA12, SMAD6, TMEM54, LRRC32, CD14, ITGB4, DBH, HS3ST5, TDRD7, TNNI3K, ADM, NMRK1, NAALAD2, SYNE3, PPARA, INAVA,
NPY2R, STX5, ADRA2A, TESC, CHST3, ST8SIA5, PDGFD, STON1, H4C5, FAM50B, FRMD4B, HPCAL4, SGK1, WNT6, NCAM1, AMN1, TNNT1, NT5E, KLHL26, NTN5, NEK1, RASA4B, NTNG2, CBLN3, WDR31,
IRF2BP1, DUSP9, EPB41L1, TOX, BCL11A, FAM114A1, TNNT2, PAOX, ROM1, ABCA2, MAP4K2, STAU2, MGAT4A, H4C2, HAPLN3, HTR7, TMEM150C, PRKCH, H2BC13, EEIG2, FGFR3, TMEM266, STEAP1B, TOX2, MMP11,
ZFP2, H2AC12, GAMT, MYZAP, CNN1, FRRS1L, B3GNT7, AMHR2, BMF, MDFI, WFDC2, CLDN5, LRRC23, GALNT18, IGSF8, APOLD1, LAMB2, LCP1, ITGA2B, PEAR1, HEBP2, SEC14L2, MBNL2, OLFM2, PPY,
SCG2, H4C3, CACNG1, GFRA2, ZNF185, NPB, DAPK2, AFAP1L2, CD9, NMU, RAB31, PKN1, NFIB, VWA5B2, SPC24, RENBP, NEBL, POLH, ACTG2, KCNK4, RAB3IL1, BCO2, TMEM52, DPYD, ACOXL,
OLFML2A, ARHGEF4, GRK3, PHLDA3, C1R, SPATA4, IGSF1, GGACT, SMAGP, CERS4, LYN, ASF1B, PODNL1, HOXD10, TLCD4, LTBP3, KIT, SPINT1, RORC, CHGA, RASAL1, MIF4GD, ARHGAP6, PTGER3, GUCY1B1,
DNAJC4, SERTAD1, EPAS1, H4C15, GATA3, KATNAL2, PIGZ, RPRML, ECEL1, KCTD13, H4C1, ABCB8, GREM2, KRT9, FAM186B, SELENOM, S100A6, C1QTNF2, LOXL4, HAND1, PRDM5, SPACA6, C1QTNF6, KDELR3, APOBEC3G,
LIMCH1, FAM78A, ST8SIA2, HSD17B8, PMEPA1, CSDC2, OSBP2, ANGPT1, SYTL4, NTRK3, KIF21B, FPGT-TNNI3K, PRSS27, H6PD, RASA4, SH3BGRL3, CNN2, AHNAK, LDLRAD4, OXCT2, VSIG10L, SLC46A3, ULBP1, STK3, TK2,
YBX2, ATP8A2, EPHX2, ECHDC3, ABCD1, SUSD3, SLC37A1, NUDT7, LURAP1, AQP3, FAM149A, PALM3, SLC16A3, AK5, GARNL3, FBXL8, CCL2, TLE6, ADCY1, OTUD1, H4C8, NPC2, BRME1, TBX19, CALHM2,
RAB3B, SYNPO, AHNAK2, SLC25A41, PROC, CDH15, IGFLR1, IL4R, P2RX4, ST6GALNAC5, HIRIP3, ZC3H6, KIAA1549L, CADPS, ADAMTS7, PHOX2A, PROCR, LAYN, PIPOX, RHBG, APOL6, ZCWPW1, RTBDN, GAL3ST1, ELF4,
ELAVL4, SOWAHD, SIPA1, ACACB, ZNF397, C1QL4, ADAMTS9, CCDC116, ATP7A, RPS6KA5, NPPB, DGKA, SLC40A1, HDAC11, TTC8, CORO7, CRIP1, TMEM130, HR, COLQ, DENND1C, APOBEC3H, EMID1
